# AZD-8835

Organism: Homo sapiens
Source: Probes & Drugs

Targets (4):
- PIK3CG (phosphatidylinositol-4,5-bisphosphate 3-kinase catalytic subunit gamma): inhibitor; biochemical pActivity 7.05
- PIK3CD (phosphatidylinositol-4,5-bisphosphate 3-kinase catalytic subunit delta): inhibitor; biochemical pActivity 8.24
- PIK3CA (phosphatidylinositol-4,5-bisphosphate 3-kinase catalytic subunit alpha): inhibitor; biochemical pActivity 8.21; cellular pActivity 7.05
- PIK3CB (phosphatidylinositol-4,5-bisphosphate 3-kinase catalytic subunit beta): inhibitor; biochemical pActivity 6.37
